Cell type: Myeloid cell, Nasopharynx, Nasopharyngeal Cancer
Species: Homo sapiens
Database: CellMarker 2.0
Cell Ontology: CL:0000763
Papers: Single-cell transcriptomics reveals regulators underlying immune cell diversity and immune subtypes associated with prognosis in nasopharyngeal carcinoma. Cell research 2020 (PMID 32686767)
Tissue: Nasopharynx
Condition: Nasopharyngeal Cancer

Marker genes (6):
- CD1E (CD1e molecule): experiment (PMID 32686767)
- CD68 (CD68 molecule): experiment (PMID 32686767)
- LYZ (lysozyme): experiment (PMID 32686767)
- LAMP3 (lysosome associated membrane protein 3): experiment (PMID 32686767)
- MS4A6A (membrane spanning 4-domains A6A): experiment (PMID 32686767)
- IL3RA (interleukin 3 receptor subunit alpha): experiment (PMID 32686767)
